Organism: Sus scrofa
Source: Gene Ontology annotations
Aspect: molecular function
Evidence codes: IBA biological aspect of ancestor; IEA electronic annotation; ISS sequence or structural similarity

Genes annotated directly (4):
- RAB14 (RAB14, member RAS oncogene family): enables, IEA; ISS
- RASEF (RAS and EF-hand domain containing): enables, IBA
- RHOA (ras homolog family member A): enables, ISS
- RHOT2 (ras homolog family member T2): enables, IEA; ISS

Genes annotated directly: enables, IEA (26):
GEM, TRIM23, RAB21, UCP2, NME1, RRAGC, RAB4A, RRAGD, RAB27B, RALA, DYNC1LI1, RAB8A, RALB, RRAS, RAB5B, RAP2A, RAB9A, RAB18, RAB8B, RAP2B, NME3, GBP1, RAP2C, RAN, RAB17,
RAB9B

Genes annotated directly: enables, ISS; IEA (4):
- ARF6 (ADP ribosylation factor 6)
- ARL3 (ADP ribosylation factor like GTPase 3)
- RAB27A (RAB27A, member RAS oncogene family)
- RAB5A (RAB5A, member RAS oncogene family)

GO term: GDP binding
Binding to GDP, guanosine 5'-diphosphate.
Identifier: GO:0019003
Parent terms: is a guanyl ribonucleotide binding; is a anion binding
